# GO0042590 antigen processing and presentation of exogenous peptide antigen via mhc class i

Organism: Homo sapiens
Source: miEAA, miRWalk GO mature

microRNAs (104):
hsa-miR-1303, hsa-miR-200a-3p, hsa-miR-342-5p, hsa-miR-152-3p, hsa-miR-191-5p, hsa-miR-760, hsa-miR-296-3p, hsa-miR-130b-3p, hsa-miR-10a-5p, hsa-miR-744-5p, hsa-miR-324-5p, hsa-miR-92a-3p, hsa-miR-423-3p, hsa-miR-32-5p, hsa-miR-615-3p, hsa-miR-324-3p, hsa-miR-132-3p, hsa-miR-877-3p, hsa-miR-125b-5p, hsa-miR-215-5p, hsa-miR-1229-3p, hsa-miR-20a-5p, hsa-miR-30c-5p, hsa-let-7a-5p, hsa-miR-1180-3p,
hsa-miR-335-5p, hsa-miR-182-5p, hsa-miR-30e-5p, hsa-miR-18a-3p, hsa-miR-320b, hsa-miR-15b-5p, hsa-miR-26b-5p, hsa-miR-181b-5p, hsa-miR-940, hsa-miR-193b-3p, hsa-miR-149-5p, hsa-miR-425-5p, hsa-miR-375-3p, hsa-miR-214-3p, hsa-miR-9-5p, hsa-miR-148b-5p, hsa-miR-148b-3p, hsa-miR-484, hsa-miR-122-5p, hsa-miR-92a-1-5p, hsa-miR-106b-5p, hsa-miR-769-5p, hsa-miR-378a-3p, hsa-miR-19b-3p, hsa-miR-23a-3p,
hsa-miR-18a-5p, hsa-miR-10b-5p, hsa-miR-30e-3p, hsa-let-7c-5p, hsa-miR-186-5p, hsa-miR-1287-5p, hsa-miR-877-5p, hsa-miR-24-3p, hsa-miR-30a-5p, hsa-miR-1260b, hsa-miR-185-5p, hsa-miR-155-5p, hsa-miR-423-5p, hsa-miR-378a-5p, hsa-miR-222-3p, hsa-miR-107, hsa-miR-16-5p, hsa-miR-331-3p, hsa-miR-185-3p, hsa-miR-23b-3p, hsa-miR-98-5p, hsa-miR-196a-5p, hsa-miR-30b-5p, hsa-miR-133a-3p, hsa-miR-151a-3p,
hsa-miR-7-5p, hsa-miR-92b-3p, hsa-miR-100-5p, hsa-miR-192-5p, hsa-miR-769-3p, hsa-miR-148a-3p, hsa-miR-219a-5p, hsa-miR-25-3p, hsa-miR-128-3p, hsa-miR-320a-3p, hsa-miR-1226-3p, hsa-miR-93-5p, hsa-miR-124-3p, hsa-miR-93-3p, hsa-let-7b-5p, hsa-miR-15a-5p, hsa-miR-26a-5p, hsa-miR-1236-3p, hsa-miR-29c-3p, hsa-miR-221-3p, hsa-miR-17-5p, hsa-miR-99a-5p, hsa-miR-361-5p, hsa-miR-1-3p, hsa-miR-346,
hsa-miR-421, hsa-miR-142-3p, hsa-miR-183-5p, hsa-let-7e-5p
